# GO:0005667

Organism: Homo sapiens
Source: Enrichr library Jensen COMPARTMENTS
Set type: proteins located in a subcellular compartment
Resource: http://compartments.jensenlab.org/

Genes (298):
RUNX2, MYF5, RFX3, HOXB13, MTA2, PBX1, HAND2, TAF5L, PITX1, E2F5, KAT5, POU3F2, ASCL3, SOX14, YAP1, NR5A1, TRPS1, TAF2, BARX2, CARM1, MED31, RBL2, GTF3C6, CCNH, WWTR1,
NKX2-1, PARP1, HOXD12, MED18, ATF4, LMO2, ZFPM1, SNAPC4, HOXA9, KAT2A, TCF4, POU1F1, HES6, TCEA1, E2F2, ZEB1, BDP1, TCF7L2, SMAD7, GTF2E2, TCF3, E2F3, WTIP, TAF7, CDK4,
ATF1, VDR, SMAD4, LEF1, AHR, NR4A3, CEBPA, NEUROD1, PROP1, TAF7L, NRF1, CREM, KDM1A, ONECUT3, ASCC1, HMGA1, HAND1, ERCC1, TAF1B, PRKDC, BRF1, E2F4, ATF5, EP300, NCOA6,
TADA3, TFAP2D, TAF4B, MED27, ING2, LHX3, HAX1, TRRAP, TAF13, POU3F1, FOXH1, GTF2A1L, GTF2F1, GTF3C1, GTF2H1, SOX18, GTF2F2, SKI, SNAPC1, E2F6, HNF1B, DDIT3, AJUBA, SCX, GTF2H3,
MED6, GATA1, E2F8, TFDP3, TAF5, MLXIPL, SKIL, POU5F1, DACH2, LDB1, BMAL2, GCM1, USF1, PDLIM1, LDB2, NFYB, ASCL1, HIPK2, GSC, ERCC4, SUPT3H, ASCL4, TAF1C, MED17, CREB1,
SIX1, DACH1, GTF2H4, NFATC4, SUB1, GTF3C4, CBFB, TRIM28, EPAS1, NR1H3, TP73, PBX3, ALX4, NPAS2, GTF3C2, MED7, TAF1, SOX4, ZGLP1, RELA, DEAF1, ERCC2, MYOD1, TCF7, NHLH2,
SMAD1, RARG, RB1, GFI1B, PPARG, GATA5, PITX2, NR5A2, HOXA11, MED14, SKOR2, SMAD6, RBM14, TAF8, GTF2H2, SIN3A, TP63, TBPL1, HYAL2, ZFHX3, SOX15, TCF12, MYF6, GTF2H5, LIMD1,
DMBX1, JUNB, RCOR3, RIOX2, HNRNPAB, HDAC9, HCLS1, PTF1A, SFPQ, ASCL2, STAT3, E2F1, RCOR2, HOXA10, TFDP1, SOX9, TAF1D, RBPJ, NONO, GATA2, EYA3, FOS, JUND, PBX2, FIGLA,
HIF1A, FOXE3, MED10, SNAI3, TBX2, TBP, NR6A1, MED23, MYOG, XRCC6, NAA16, BSX, ATF7IP, WWOX, NFYA, HELT, ALX1, RBPJL, SKOR1, KLF4, TAF9B, GTF2B, POLR1G, MEF2B, GATA3,
ERCC3, TAF3, TAF1A, TAL1, LMO4, TAF1L, PKNOX1, GTF2A2, CLOCK, GTF3C3, NFATC2, SMAD3, LBX1, JUN, NAA15, TAF11, SATB2, SNF8, ARNT, MIDEAS, MEF2A, SMAD5, TFDP2, APEX1, GATA6,
SMAD9, BEX1, GATA4, SOX17, FOXF1, REL, ZNF541, ABT1, RXRA, CREG1, MED25, NKX2-5, TAF10, TAF4, CDK7, SOX8, ARNT2, MMS19, MEIS1, SMAD2, ETS1, TAF6, IVNS1ABP, PMF1, CDK2,
TRERF1, CTBP1, BMAL1, MED4, RCOR1, GTF2A1, RBL1, TAF12, SOX2, NPAS4, MNAT1, FOXF2, NFYC, ANKRD1, CTNNB1, GTF3C5, TAF9, ASCL5, TEAD2, E2F7, MAFB, GTF2E1, TCF7L1
